positive regulation of mitochondrial membrane potential
Bos taurus, Gene Ontology annotations

Any process that activates or increases the frequency, rate or extent of establishment or extent of a mitochondrial membrane potential, the electric potential existing across any mitochondrial membrane arising from charges in the membrane itself and from the charges present in the media on either side of the membrane.

Identifier: GO:0010918
Synonyms: elevation of mitochondrial membrane potential
Parent terms: is a positive regulation of membrane potential; is a regulation of mitochondrial membrane potential
Aspect: biological process
Evidence codes: IEA electronic annotation

Genes annotated directly (2):
- VCP (valosin containing protein): involved in, IEA
- MFN1 (mitofusin 1): involved in, IEA
